Organism: Drosophila melanogaster
Source: TransmiR v3, ChIP-seq

Level 1: binding at a predicted promoter (28):
dme-mir-4977, dme-mir-2493, dme-mir-4956, dme-mir-10, dme-mir-987, dme-mir-4962, dme-mir-10404, dme-mir-4951, dme-mir-2279, dme-mir-4972, dme-mir-2a-1, dme-mir-4965, dme-mir-2496, dme-mir-308, dme-mir-4978, dme-mir-1012, dme-mir-4949, dme-mir-9370, dme-mir-4957, dme-mir-9384, dme-mir-2a-2, dme-mir-184, dme-mir-3643, dme-mir-4981, dme-mir-2b-2,
dme-mir-4987, dme-mir-9374, dme-mir-2495

Transcription factor: Su(var)3-3 (Suppressor of variegation 3-3)
